TG(18:1(9Z)/15:0/18:3(6Z,9Z,12Z))
Homo sapiens, Harmonizome dataset HMDB Metabolites of Enzymes

Link: http://www.hmdb.ca/metabolites/HMDB49727
Set type: metabolite
Association: protein-metabolite associations by manual literature curation
Measurement: association by literature curation

Genes (34):
LIPG, CES1, MOGAT3, PNLIP, DGAT2, APOB, MOGAT1, MTTP, LIPC, CEL, LIPA, PLB1, APOE, PNPLA4, CETP, MOGAT2, P4HB, PNLIPRP1, CPT2, PNLIPRP2, SLC27A1, APOA1, LIPF, MGLL, APOC3,
LIPE, PNPLA3, DGAT1, APOA5, CD36, LPL, APOA4, CPT1B, CPT1A
